# BRAF human kinase ARCHS4 coexpression

Organism: Homo sapiens
Source: Enrichr library ARCHS4 Kinases Coexp
Set type: genes whose expression correlates most with the named gene across public RNA-seq samples
Resource: http://amp.pharm.mssm.edu/archs4

Genes (299):
ATP8A1, DNAJC6, ATP11B, ASH1L, PIKFYVE, RALGAPA2, VPS13C, RORB, FRK, NIPBL, BLTP1, PTPRD, HIPK2, KMT2A, CPLANE1, ZNF483, CLVS2, HECTD4, MARF1, AKAP11, USF3, MED13L, RAPGEF2, EPHA3, ZSCAN30,
EPC1, KAT6A, RELCH, AP000769.1, RANBP2, ZDHHC17, SYNE2, APC, ANKRD12, NR2C2, MAP2, PCNX1, DYRK1A, MTRNR2L12, ALMS1, CADM2, LMTK2, SYT1, ZNF609, BRWD1, PURB, TET2, RALGAPA1, RBM33, WDR26,
KALRN, HIVEP2, VPS13D, ZNF337, DGKB, IDS, POGZ, LPGAT1, RICTOR, CHD2, NAPB, PDIK1L, CPEB4, FSIP2, MYO9A, AKT3, TANC2, CSRNP3, ZDHHC21, ZFC3H1, PAFAH1B1, KCNC2, ANK3, NLK, MYO5A,
SLC8A1, DNHD1, USP24, DDX17, N4BP2L2, ARHGEF12, CPEB3, ARHGEF9, AAK1, GLRA3, VCPIP1, DST, LRRC7, OGT, NTRK3, BCLAF1, KCNA2, SCN2A, KMT2C, GATAD2B, SETX, DMXL1, ARID1B, PLCB1, CLASP2,
HIVEP1, FUT9, LRRC37A2, ATRNL1, KDM7A, CPEB2, UBR4, SNAP91, RGPD6, KDM3A, UBR5, UBXN7, STXBP5, WNK1, PPM1A, CDKL5, UNC5D, RP11-173A8.2, BPTF, MACF1, BMPR2, CAMSAP2, JMY, GSK3B, ATP2B1,
ARHGAP5, AKAP9, KLHL24, AJAP1, CAMK4, TTBK2, VPS13A, SMG1P1, KLHL8, PLEKHM3, OSBPL8, SPTBN1, PNISR, MTRNR2L1, KANSL1, PPM1L, PHF3, PCF11, DLGAP1, MYT1L, CREBBP, ARHGAP35, UBR1, ZNF24, DGKI,
FRYL, ZNF407, FAM13B, AGTPBP1, NUFIP2, ZDBF2, RB1CC1, MTRNR2L8, PURA, SLC9C2, NCOA2, RABGAP1L, XRN1, DENND5B, CEP295NL, CHD9, LONRF2, FRRS1L, KCNH7, AFF2, CNTN1, UNC80, PSD3, ADAM22, NFAT5,
ZBTB37, ABI2, FAM168A, KIDINS220, PIK3C3, RPAP2, KCNB1, ARHGAP21, PTPN4, SMARCA2, REV3L, RLIM, KIF1B, NSD3, TTLL7, ZNF782, CACNB4, SYNE1, DGKH, STRN, ATM, MED13, RP3-403A15.5, TTC3, CCDC88A,
RNF169, RP11-437B10.1, EP300, VPS13B, GRIN2A, SECISBP2L, KIAA1328, TNRC6B, CCSAP, MAPK8, GABRA4, GRIN2B, NMNAT2, SFT2D2, UBN2, BAZ2B, MAP3K2, DLG2, TMOD2, DICER1, TRIM2, TMEM178B, SCAF8, GPATCH2L, MKLN1,
ZNF91, ATG2B, SOS2, HERC1, FRY, AFF4, SV2B, ANK2, HAPSTR1, BLOC1S6, ELK4, SETD2, JMJD1C, RALGAPB, NR1D2, STXBP5L, TAOK1, PIAS2, PPP3R1, SPG11, FAM193A, KIF5C, SPAG9, RAPGEF5, SMG1,
DDX6, CLASP1, UBR3, EPS15, GOLGB1, ERBIN, HECTD1, ARPP19, MTRNR2L6, MYCBP2, PJA2, KLHL11, DCLK1, RABGAP1, UNC13A, SAMD5, DMXL2, USP34, SIK3, UTRN, OGA, BOD1L1, LNPEP, SPEN, HELZ,
ATP9A, UBE3A, DNM3, HYCC2, DOCK3, RP11-124L9.2, CEP350, SESN3, BIRC6, PRDM2, YWHAG, PIK3CA, DIP2B, SYNJ1, ZNF460, SYT16, MRTFB, PCLO, GRM5, WAC, ARFGEF1, MYEF2, SCN8A, PIK3R1
